Organism: Mus musculus
Source: miEAA, GO Annotations indirect mature

microRNAs (18):
mmu-let-7b-5p mmu-miR-101b-3p mmu-miR-124-3p mmu-miR-144-3p mmu-miR-17-5p mmu-miR-1942 mmu-miR-24-3p mmu-miR-26a-5p mmu-miR-291b-3p mmu-miR-324-5p mmu-miR-335-3p mmu-miR-335-5p mmu-miR-340-5p mmu-miR-350-3p mmu-miR-451a mmu-miR-669f-3p mmu-miR-692 mmu-miR-875-5p

microRNA set: positive regulation of peptidyl-lysine acetylation (GO:2000758)
